egg coat formation
Sus scrofa, Gene Ontology annotations

Construction of an egg coat, a specialized extracellular matrix that surrounds the ovum of animals. The egg coat provides structural support and can play an essential role in oogenesis, fertilization and early development.

Identifier: GO:0035803
Parent terms: is a cellular process involved in reproduction in multicellular organism; part of oogenesis
Aspect: biological process
Evidence codes: IBA biological aspect of ancestor; IEA electronic annotation; ISS sequence or structural similarity

Genes annotated directly (1):
- ZP3 (zona pellucida glycoprotein 3): involved in, IBA; IEA; ISS
